Gene set: Peritoneal Fibrosis
Species: Homo sapiens
Database: Harmonizome dataset DisGeNET Gene-Disease Associations
Link: https://www.disgenet.org/browser/0/1/0/C0521607
Set type: disease
Association: gene-disease associations curated from genetic association studies
Measurement: genetic association by data aggregation from genome-wide association and other genetic association studies

Genes (93):
- TIMP2 (TIMP metallopeptidase inhibitor 2)
- F5 (coagulation factor V)
- TLR4 (toll like receptor 4)
- SYK (spleen associated tyrosine kinase)
- CXCR4 (C-X-C motif chemokine receptor 4)
- TLR2 (toll like receptor 2)
- ZEB1 (zinc finger E-box binding homeobox 1)
- NR2C2 (nuclear receptor subfamily 2 group C member 2)
- AGER (advanced glycosylation end-product specific receptor)
- XBP1 (X-box binding protein 1)
- SMN2 (survival of motor neuron 2, centromeric)
- CRK (CRK proto-oncogene, adaptor protein)
- AIF1 (allograft inflammatory factor 1)
- MAPK14 (mitogen-activated protein kinase 14)
- VEGFC (vascular endothelial growth factor C)
- RUMY1 (regulator of UNG2 and MKLN1 interacting yippee protein 1)
- CCL2 (C-C motif chemokine ligand 2)
- ATP6AP2 (ATPase H+ transporting accessory protein 2)
- AIMP2 (aminoacyl tRNA synthetase complex interacting multifunctional protein 2)
- F3 (coagulation factor III, tissue factor)
- GRAP2 (GRB2 related adaptor protein 2)
- BMP7 (bone morphogenetic protein 7)
- DNMT1 (DNA methyltransferase 1)
- STAT3 (signal transducer and activator of transcription 3)
- SERPINE1 (serpin family E member 1)
- WNT4 (Wnt family member 4)
- AGTR1 (angiotensin II receptor type 1)
- SOAT1 (sterol O-acyltransferase 1)
- THBS1 (thrombospondin 1)
- ACTB (actin beta)
- CCL17 (C-C motif chemokine ligand 17)
- GFER (growth factor, augmenter of liver regeneration)
- DOK2 (docking protein 2)
- JAK2 (Janus kinase 2)
- TNFAIP6 (TNF alpha induced protein 6)
- CXCL12 (C-X-C motif chemokine ligand 12)
- HIF1A (hypoxia inducible factor 1 subunit alpha)
- CYP11B2 (cytochrome P450 family 11 subfamily B member 2)
- LOC105371045
- C5AR2 (complement C5a receptor 2)
- RNF19A (ring finger protein 19A, RBR E3 ubiquitin protein ligase)
- FUT1 (fucosyltransferase 1 (H blood group))
- HDAC6 (histone deacetylase 6)
- CCN2 (cellular communication network factor 2)
- CLDN2 (claudin 2)
- RUMY2 (RUMY family member 2)
- LOX (lysyl oxidase)
- SMAD3 (SMAD family member 3)
- POSTN (periostin)
- AHSA1 (activator of HSP90 ATPase activity 1)
- MAP3K7 (mitogen-activated protein kinase kinase kinase 7)
- NLRP3 (NLR family pyrin domain containing 3)
- MUC16 (mucin 16, cell surface associated)
- WNT2 (Wnt family member 2)
- POLDIP2 (DNA polymerase delta interacting protein 2)
- MAPK3 (mitogen-activated protein kinase 3)
- SMAD2 (SMAD family member 2)
- STS (steroid sulfatase)
- ANGPT2 (angiopoietin 2)
- MMRN1 (multimerin 1)
- PYCARD (PYD and CARD domain containing)
- CX3CL1 (C-X3-C motif chemokine ligand 1)
- ATN1 (atrophin 1)
- HDAC1 (histone deacetylase 1)
- ADIPOQ (adiponectin, C1Q and collagen domain containing)
- FGF10 (fibroblast growth factor 10)
- SMN1 (survival of motor neuron 1, telomeric)
- SLC33A1 (solute carrier family 33 member 1)
- F10 (coagulation factor X)
- ACE (angiotensin I converting enzyme)
- TGFB1 (transforming growth factor beta 1)
- SNAI1 (snail family transcriptional repressor 1)
- PARP1 (poly(ADP-ribose) polymerase 1)
- MMP2 (matrix metallopeptidase 2)
- CTNNB1 (catenin beta 1)
- MMP9 (matrix metallopeptidase 9)
- POLE3 (DNA polymerase epsilon 3, accessory subunit)
- LEP (leptin)
- WNT1 (Wnt family member 1)
- AGT (angiotensinogen)
- EGFR (epidermal growth factor receptor)
- IL1B (interleukin 1 beta)
- CCL18 (C-C motif chemokine ligand 18)
- AQP3 (aquaporin 3 (Gill blood group))
- EZH2 (enhancer of zeste 2 polycomb repressive complex 2 subunit)
- VEGFA (vascular endothelial growth factor A)
- SETD7 (SET domain containing 7, histone lysine methyltransferase)
- ATM (ATM serine/threonine kinase)
- CX3CR1 (C-X3-C motif chemokine receptor 1)
- FN1 (fibronectin 1)
- TSKU (tsukushi, small leucine rich proteoglycan)
- MAPK1 (mitogen-activated protein kinase 1)
- PTN (pleiotrophin)
